# X-linked nephrogenic diabetes insipidus

Organism: Danio rerio
Source: Alliance of Genome Resources disease annotations
Evidence codes: IEA electronic annotation

A nephrogenic diabetes insipidus that is characterized by the inability of the renal collecting ducts to absorb water in response to antidiuretic hormone and that has material basis in a mutation in the gene encoding the vasopressin V2 receptor (AVPR2) on chromosome Xq28.

Associated genes (2):
- avpr2aa (arginine vasopressin receptor 2a, duplicate a): implicated via orthology, IEA based on AVPR2 (Hsa), Avpr2 (Mmu)
- avpr2ab (arginine vasopressin receptor 2a, duplicate b): implicated via orthology, IEA based on AVPR2 (Hsa), Avpr2 (Mmu)

Identifier: DOID:0081060
Synonyms: NDI1; Nephrogenic Diabetes Insipidus 1; nephrogenic diabetes insipidus type 1; nephrogenic diabetes insipidus, type I; X-linked nephrogenic diabetes insipidus 1; XNDI
Parent terms: is a X-linked recessive disease; is a nephrogenic diabetes insipidus
